# PD091036

Organism: Homo sapiens
Source: Probes & Drugs

Targets (7):
- HTR1A (5-hydroxytryptamine receptor 1A): biochemical pActivity 6.6
- ADRA1D (adrenoceptor alpha 1D): biochemical pActivity 9.0
- ADRA1B (adrenoceptor alpha 1B): biochemical pActivity 9.0
- ADRA2A (adrenoceptor alpha 2A): biochemical pActivity 7.7
- ADRA2C (adrenoceptor alpha 2C): biochemical pActivity 7.7
- ADRA1A (adrenoceptor alpha 1A): biochemical pActivity 9.0
- ADRA2B (adrenoceptor alpha 2B): biochemical pActivity 7.7
